Organism: Danio rerio
Source: Gene Ontology annotations
Aspect: cellular component
Evidence codes: IBA biological aspect of ancestor; IEA electronic annotation; ISS sequence or structural similarity

Genes annotated directly (4):
- dtl: part of, ISS
- arih1 (ariadne ubiquitin-conjugating enzyme E2 binding protein homolog 1 (Drosophila)): colocalizes with, ISS
- trpc4apb (transient receptor potential cation channel, subfamily C, member 4 associated protein b): part of, IEA; IBA
- crbn (cereblon): part of, ISS; IBA

GO term: Cul4A-RING E3 ubiquitin ligase complex
A ubiquitin ligase complex in which a cullin from the Cul4A subfamily and a RING domain protein form the catalytic core; substrate specificity is conferred by an adaptor protein.
Identifier: GO:0031464
Synonyms: CDL4 complex; CRL4 complex; cullin-RING ligase 4A; DCX complex
Parent terms: is a Cul4-RING E3 ubiquitin ligase complex
